Set: small-subunit processome
Species: Homo sapiens
Database: Harmonizome dataset GO Cellular Component Annotations 2025
Description: A large ribonucleoprotein complex that is an early preribosomal complex. In S. cerevisiae, it has a size of 80S and consists of the 35S pre-rRNA, early-associating ribosomal proteins most of which are part of the small ribosomal subunit, the U3 snoRNA and associated proteins. (Gene Ontology, GO_0032040)
Link: http://amigo.geneontology.org/amigo/term/GO:0032040
Set type: cellular component
Association: gene-cellular component associations from curated gene annotations
Measurement: association by literature curation

Genes (73):
- AATF (apoptosis antagonizing transcription factor)
- BMS1 (BMS1 ribosome biogenesis factor)
- DCAF13 (DDB1 and CUL4 associated factor 13)
- DHX37 (DEAH-box helicase 37)
- DIMT1 (DIM1 rRNA methyltransferase and ribosome maturation factor)
- DNTTIP2 (deoxynucleotidyltransferase terminal interacting protein 2)
- EMG1 (EMG1 N1-specific pseudouridine methyltransferase)
- EXOSC10 (exosome component 10)
- FBL (fibrillarin rRNA 2'-O-methyltransferase)
- FBLL1 (fibrillarin like rRNA 2'-O-methyltransferase 1)
- FCF1 (FCF1 rRNA-processing protein)
- FSAF1 (40S small subunit processome assembly factor 1)
- HEATR1 (HEAT repeat containing 1)
- IMP4 (IMP U3 small nucleolar ribonucleoprotein 4)
- KRR1 (KRR1 small subunit processome component)
- MPHOSPH10 (M-phase phosphoprotein 10)
- NAT10 (N-acetyltransferase 10)
- NGDN (neuroguidin)
- NOC4L (nucleolar complex associated 4 homolog)
- NOL10 (nucleolar protein 10)
- NOL6 (nucleolar protein 6)
- NOL7 (nucleolar protein 7)
- NOP14 (NOP14 nucleolar protein)
- NOP56 (NOP56 ribonucleoprotein)
- NOP58 (NOP58 ribonucleoprotein)
- PDCD11 (programmed cell death 11)
- PNO1 (partner of NOB1 homolog)
- PRKDC (protein kinase, DNA-activated, catalytic subunit)
- PWP2 (PWP2 small subunit processome component)
- RCL1 (RNA terminal phosphate cyclase like 1)
- RPS11 (ribosomal protein S11)
- RPS12 (ribosomal protein S12)
- RPS13 (ribosomal protein S13)
- RPS14 (ribosomal protein S14)
- RPS15A (ribosomal protein S15a)
- RPS16 (ribosomal protein S16)
- RPS17 (ribosomal protein S17)
- RPS19 (ribosomal protein S19)
- RPS19BP1 (ribosomal protein S19 binding protein 1)
- RPS23 (ribosomal protein S23)
- RPS24 (ribosomal protein S24)
- RPS27 (ribosomal protein S27)
- RPS27A (ribosomal protein S27a)
- RPS28 (ribosomal protein S28)
- RPS3A (ribosomal protein S3A)
- RPS4X (ribosomal protein S4 X-linked)
- RPS5 (ribosomal protein S5)
- RPS6 (ribosomal protein S6)
- RPS7 (ribosomal protein S7)
- RPS8 (ribosomal protein S8)
- RPS9 (ribosomal protein S9)
- RRP7A (ribosomal RNA processing 7 homolog A)
- RRP9 (ribosomal RNA processing 9, U3 small nucleolar RNA binding protein)
- SNU13 (small nuclear ribonucleoprotein 13)
- SPPL2A (signal peptide peptidase like 2A)
- TBL3 (transducin beta like 3)
- UTP11 (UTP11 small subunit processome component)
- UTP14A (UTP14A small subunit processome component)
- UTP14C (UTP14C small subunit processome component)
- UTP15 (UTP15 small subunit processome component)
- UTP18 (UTP18 small subunit processome component)
- UTP20 (UTP20 small subunit processome component)
- UTP23 (UTP23 small subunit processome component)
- UTP25 (UTP25 small subunit processome component)
- UTP3 (UTP3 small subunit processome component)
- UTP4 (UTP4 small subunit processome component)
- UTP6 (UTP6 small subunit processome component)
- WDR3 (WD repeat domain 3)
- WDR36 (WD repeat domain 36)
- WDR43 (WD repeat domain 43)
- WDR46 (WD repeat domain 46)
- WDR75 (WD repeat domain 75)
- XRCC5 (X-ray repair cross complementing 5)
